Gene list: RMEL(WBbt:0005025)
Species: Caenorhabditis elegans
Database: WormEnrichr library Anatomic Associations WormBase 2018
Set type: genes associated with an anatomical structure

Genes (26):
ahr-1 unc-46 ntr-2 wrk-1 lim-6 cam-1 glr-5 unc-47 glr-1 rig-4 snf-11 unc-25 alr-1 madd-4 rig-6 srab-4 add-1 mod-1 msi-1 dsh-1 unc-7 abi-1 unc-9 sox-2 ser-2
acr-14
